Compound: PD230164
Species: Homo sapiens
Database: Probes & Drugs

Targets (17):
- ALDH1A1 (aldehyde dehydrogenase 1 family member A1): biochemical pActivity 5.0
- AMPC: biochemical pActivity 4.4
- BLM (BLM RecQ like helicase): biochemical pActivity 4.55
- EIF4H (eukaryotic translation initiation factor 4H): biochemical pActivity 4.91
- FFP: biochemical pActivity 5.0
- FTL (ferritin light chain): biochemical pActivity 4.5
- HPGD (15-hydroxyprostaglandin dehydrogenase): biochemical pActivity 4.5
- HTT (huntingtin): biochemical pActivity 4.45
- KDM4E (lysine demethylase 4E): biochemical pActivity 4.4
- L3MBTL1 (L3MBTL histone methyl-lysine binding protein 1): biochemical pActivity 4.5
- MAPT (microtubule associated protein tau): biochemical pActivity 4.7
- PABPC1 (poly(A) binding protein cytoplasmic 1): biochemical pActivity 4.16
- PKM (pyruvate kinase M1/2): biochemical pActivity 5.4
- POLB (DNA polymerase beta): biochemical pActivity 4.75
- RECQL (RecQ like helicase): biochemical pActivity 4.4
- RORC (RAR related orphan receptor C): biochemical pActivity 4.75
- TGR: biochemical pActivity 4.65
